# membrane tubulation

Organism: Drosophila melanogaster
Source: Gene Ontology annotations
Aspect: biological process
Evidence codes: IDA direct assay

A membrane organization process resulting in the formation of a tubular projection. This may face inwardly (as in tubular membrane invaginations) or outwardly (as in endosomal tubules).

Genes annotated directly (1):
- EndoA (Endophilin A): involved in, IDA PMID:27720484

Further genes annotated to more specific terms (1):
- RabX1 (RabX1)

Identifier: GO:0097749
Parent terms: is a membrane organization
Child terms with annotated genes: endosome membrane tubulation (1)
